Tbx20 (T-box 20)
Mus musculus, RegNetwork

Targets (5):
Nkx2-5, Bmp10, Pitx2, Smarca4, Nrg1
